Transcription factor: MYOCD (myocardin)
Species: Homo sapiens
Database: TFLink, small- and large-scale evidence

Targets (1237):
AAK1, ABCA2, ABCG1, ABL1, ACACB, ACAP1, ACAP2, ACAP3, ACBD5, ACP2, ACP4, ACSF2, ACSF3, ACSS2, ACSS3, ACTG2, ACTR3C, ACVR2A, ADAD2, ADAM23, ADAM33, ADARB2, ADCK2, ADCY4, ADCY5,
ADGRG1, ADISSP, ADNP, ADORA2A, AFAP1L2, AGO2, AK5, AKAP13, AKT2, ALDH18A1, ALDH4A1, ALG1, ALKBH4, ALOXE3, AMFR, ANKIB1, ANKRD12, ANKRD13B, ANKRD13D, ANKRD28, ANKRD30A, ANKRD37, ANKRD60, ANKS1B, ANKS6,
ANXA4, AOC1, AP1M1, AP1M2, APIP, ARCN1, ARHGAP12, ARHGAP23, ARHGAP4, ARHGAP40, ARHGAP45, ARHGEF1, ARHGEF17, ARHGEF37, ARID1B, ARK2C, ARL3, ARL6IP1, ARPC5, ARPIN, ARPIN-AP3S2, ARPP19, ARSA, ARSG, ASB1,
ASB18, ASIC2, ATF7IP, ATG10, ATP13A1, ATP5F1E, ATP5ME, ATP5MJ, ATXN7L3, AUH, AUTS2, AVPR1A, B2M, BACE1, BACH1, BANP, BAP1, BARD1, BARHL2, BBOF1, BBX, BCAP29, BCAS3, BCAT1, BCKDHA,
BCKDK, BCL2L13, BCR, BHLHE40, BHLHE41, BICC1, BNIP2, BOP1, BRD3, BRD4, BRD9, BRF1, BRI3BP, BRME1, BTBD2, BTG4, C10orf53, C10orf90, C11orf91, C11orf96, C12orf56, C19orf48P, C19orf67, C1orf94, C2,
C3, C5orf24, C5orf47, C8orf34, CABYR, CACNA1H, CACNA2D4, CACYBP, CADM2, CALCR, CAMK1, CAMSAP2, CAMTA2, CAPN10, CAPN14, CAPN5, CAPS2, CARD14, CARHSP1, CARM1, CASP3, CAST, CATSPER2, CC2D1A, CCDC120,
CCDC144A, CCDC148, CCDC175, CCDC180, CCDC69, CCDC85C, CCDC88C, CCHCR1, CCNB2, CCNI, CCS, CD55, CD59, CDC25A, CDC25B, CDC42, CDC42BPA, CDH7, CDIP1, CDIPT, CDK5RAP3, CDKN1C, CEBPZ, CELF4, CENPB,
CEP126, CEP95, CFAP251, CFLAR, CHCHD3, CHCHD4, CHFR, CHID1, CHMP1A, CHN2, CHODL, CHRDL2, CHST1, CIAO1, CIDEA, CIDEB, CIMIP2A, CISD2, CKAP4, CLDN10, CLDND1, CLHC1, CLIC1, CLMP, CLPTM1L,
CLUH, CLVS2, CLXN, CNNM2, CNOT12, CNTLN, COBL, COL18A1, COL19A1, COL6A1, COL6A2, COL8A2, COMMD10, COMMD5, COMMD7, COPE, COQ6, COX7A2L, CPNE7, CPSF3, CPXCR1, CR1, CRABP1, CRACDL, CRHR2,
CRIPAK, CRKL, CRMP1, CROT, CRX, CSDC2, CSPG5, CST6, CTBP1, CTHRC1, CTIF, CTRC, CTSH, CTXND1, CUL4A, CXXC5, CYB5R1, CYBC1, CYFIP1, CYP51A1, DALRD3, DCAF15, DDX11, DDX5, DDX54,
DDX59, DEAF1, DENND2D, DEPDC1B, DGKG, DGKZ, DHCR24, DHFR, DHRS12, DHRS2, DHTKD1, DHX35, DKK2, DLGAP1, DLL1, DLX6, DMRT2, DNAH2, DNAJC21, DNASE1, DNHD1, DNMT1, DNMT3A, DPY19L2, DPYSL2,
DRAM1, DRD2, DSCAM, DSE, DTWD2, DUS2, DUSP15, DUSP16, DYDC1, DYDC2, DYNC1LI2, DYNLT5, DYRK3, E2F4, E2F6, E4F1, ECHDC2, ECRG4, EDARADD, EDC4, EDN3, EEIG1, EFCAB11, EFCAB9, EFHB,
EFHC2, EHBP1, EHD3, EIF2AK2, EIF3F, EIF4H, ELAC2, ELAVL2, ELK1, ELK3, ELOVL3, EML3, ENDOV, ENOX2, ENTPD5, ENTREP2, EPPK1, ERCC2, ERG28, ERLIN2, ERMP1, ESR1, ETV4, EXOSC1, EXOSC4,
FADD, FAIM2, FAM107B, FAM161B, FAM167A, FAM171B, FAM184A, FAM219B, FAM220A, FAM222B, FAM3A, FAM3C, FANCD2OS, FAR1, FARP2, FBLN2, FBXL2, FBXO2, FBXO25, FBXO31, FBXO39, FBXO42, FBXO44, FDFT1, FDXR,
FERMT3, FEV, FGF13, FHAD1, FIBP, FIRRM, FLVCR1, FOLH1, FOXK1, FOXP1, FOXP4, FOXRED2, FPGS, FSD1, FSTL1, FXYD6, FYN, FYTTD1, GABPB1, GABRD, GALNT17, GALNT2, GARNL3, GATA2, GCFC2,
GCK, GCN1, GDAP1, GGA2, GGACT, GGT7, GHSR, GID4, GINS1, GJB3, GJB6, GJC1, GLB1L2, GLOD4, GMPPA, GNA11, GNAS, GOLGA3, GPAT4, GPR137C, GPR156, GPR157, GPR6, GPR83, GPRC5B,
GPX1, GRB14, GRHL3, GRIK1, GRIK4, GRIK5, GRM4, GRM6, GRPEL2, GSAP, GSC2, GSDMB, GSK3A, GSR, GSTK1, GSTM2, GTF2H1, GTF3A, GTF3C1, GTPBP3, GUSB, H1-10, HARS1, HARS2, HCN1,
HDAC5, HDGFL3, HEBP1, HES6, HGS, HHIP, HIF3A, HINT2, HIRA, HK2, HM13, HMCN2, HMX2, HNRNPAB, HNRNPD, HNRNPDL, HOMEZ, HOOK1, HORMAD1, HOXB2, HPCA, HPS1, HPS5, HSD11B1L, HSF1,
HSPA4, HSPG2, HUNK, HYKK, ICAM3, IDH1, IFFO2, IFT140, IFT38, IGLL1, IL12B, IL17RC, IL18R1, ILDR1, IMMT, IMP3, INKA2, INPP5A, INPP5B, INSC, INTS10, INTS6, IPO11, IPO13, IPPK,
ISL1, ITGA2, ITGB1BP1, JAK3, JOSD1, JPH1, KALRN, KARS1, KATNB1, KATNIP, KAZALD1, KBTBD2, KCNK18, KCNK2, KCNK3, KCNQ2, KCTD17, KDELR2, KDM5C, KEAP1, KGD4, KIAA0232, KIAA1210, KIAA1217, KIF12,
KIF18B, KIF21B, KIF2A, KIFBP, KIZ, KLHDC8A, KLHDC9, KLHL24, KLK10, KLK11, KLK15, KLRD1, KNDC1, KNTC1, KRABD2, KRABD3, KRIT1, KRTAP10-1, L1CAM, LARP6, LATS1, LBX1, LCAT, LDLRAD4, LEP,
LGI3, LGI4, LIMK1, LIMS2, LIPE, LMF2, LMNA, LMO4, LNX2, LPCAT1, LRCOL1, LRFN3, LRIG1, LRP2BP, LRRC27, LRRC37B, LRRC38, LRRC61, LRRC8E, LSM11, LSP1, LTAP1, LTB4R, LTBP3, LTBP4,
LYSMD2, MACF1, MAIP1, MAK16, MAL, MAMSTR, MAN2C1, MANF, MAOB, MAP1LC3A, MAP1LC3B, MAP1S, MAP3K10, MAP3K12, MAP3K15, MAP3K9, MAP4, MAP4K3, MAP4K4, MAPK3, MAPK6, MAPRE2, MARCHF11, MAX, MBNL3,
MBOAT7, MCAM, MCF2L, MCM4, MCM5, MCTP1, MCTP2, MDGA1, ME3, MED13L, MED15, MED26, MED29, MEDAG, MEIS1, MELTF, METAP1D, METRNL, METTL24, MFAP2, MFN1, MFSD1, MGMT, MIB2, MICAL2,
MINDY2, MISP, MKLN1, MLX, MMP17, MPND, MPPED2, MPRIP, MRM3, MRPL58, MRPS23, MRPS5, MSH3, MSH5, MSI2, MST1, MTA1, MTG1, MTHFS, MTMR10, MTUS1, MUC6, MX2, MXD1, MXI1,
MXRA5, MYL5, MYLK3, MYO18A, MYO3A, MYOZ3, MYRF, N4BP2, NAA30, NAA35, NAA60, NAGPA, NANOS3, NARF, NAXE, NCAPH, NCBP1, NCOA7, NCOR1, NCOR2, NCR3LG1, NDE1, NDRG1, NDUFA11, NDUFAF3,
NDUFAF7, NDUFS2, NDUFV1, NEBL, NEDD4L, NETO1, NETO2, NEU1, NEUROG2, NEXN, NFASC, NFATC1, NFATC4, NFIB, NFKBIB, NFKBID, NHSL1, NIT2, NKX2-6, NLGN2, NLRP2, NLRX1, NOL7, NOS3, NOVA2,
NPAS3, NPC1, NPHP4, NPHS2, NPTX1, NPW, NPY, NR1H3, NR2C2, NR2E1, NR4A2, NR5A2, NRBP1, NRK, NRL, NRROS, NRXN2, NSMF, NTHL1, NUP214, NUP37, NUP42, NUP54, NXNL2, NXPH1,
NXPH2, NXT2, OBSCN, OCEL1, OGFOD3, OPRK1, OSBPL2, OSBPL3, OTUD7A, OVOL1, P2RY8, P4HA3, PACSIN1, PAF1, PALM3, PAN3, PAPSS1, PARP6, PARP8, PARPBP, PARVA, PASK, PATL2, PAX2, PAXIP1,
PCBP3, PCDH1, PCDHB2, PCID2, PCNA, PCNX2, PCSK1, PCSK7, PCYT2, PDCD6, PDHX, PDK3, PDP1, PDXDC1, PDZD7, PEAR1, PEG10, PFKP, PGK1, PGM5, PHF11, PHF20L1, PHF23, PHF8, PHKG2,
PHLDB2, PHYKPL, PIDD1, PIGP, PIGX, PIH1D1, PIK3IP1, PIK3R1, PIKFYVE, PILRB, PJVK, PKD1, PKHD1L1, PKM, PKP4, PLAAT1, PLAAT5, PLAG1, PLAGL1, PLD3, PLEKHF2, PLEKHG2, PLEKHG5, PLOD3, PLSCR2,
PLSCR4, PLXDC2, PLXNA3, PLXND1, PMEPA1, PMP22, PNKP, POLDIP2, POLR1A, POLR1D, POLR2E, POU2F2, PPA1, PPAN, PPM1G, PPM1H, PPP1R13L, PPP1R14C, PPP1R7, PPP2R3B, PPP2R5A, PPP2R5B, PPP2R5C, PPP6R1, PRCP,
PRDM14, PRDM16, PRDM6, PRELID2, PRELID3A, PREX1, PRIMPOL, PRKAG2, PRKCA, PRKCSH, PRKD1, PRKD3, PRKRA, PROK2, PROS1, PRPF40B, PRR14L, PRR5L, PRSS3, PSD3, PSMA1, PSMD1, PSMD2, PTCD3, PTCH2,
PTGER4, PTGIS, PTGS2, PTPRD, PTPRF, PTPRS, PTTG1IP, PUM1, PVR, PXDNL, PYGO2, R3HCC1, RAB21, RAB2A, RAB33B, RAB37, RAB5A, RABGGTA, RAD23A, RAD51, RALBP1, RANBP17, RAP2B, RAPGEF1, RAPGEF4,
RASGEF1B, RASGRF2, RASGRP1, RASSF5, RAX, RBFOX1, RBFOX2, RBM33, RBPJ, RCAN2, RDH10, RGL1, RGS12, RHBDD1, RHBG, RHCG, RHOBTB1, RHPN1, RIMS3, RINT1, RIPPLY2, RIPPLY3, RITA1, RNF150, RNF166,
RNF213, RNF217, RNF4, RNH1, RNPEP, RO60, ROM1, RORC, RPGRIP1, RPL10, RPL26, RPL36AL, RPL6, RPLP2, RPRD2, RPS16, RRAGD, RSPH1, RTN4R, RUBCN, RUBCNL, RUFY1, RUFY4, RYR1, S1PR4,
SACK1B, SAFB, SAFB2, SBDS, SCAP, SCN11A, SCNN1B, SCRN2, SCUBE1, SDHD, SEC16A, SEC31A, SEC61A2, SELENOH, SEMA6C, SERP2, SERTM1, SFRP2, SFRP5, SFTPC, SFTPD, SFXN5, SGCA, SGK2, SGSH,
SH2D3C, SHKBP1, SIDT2, SIPA1L3, SIRT2, SIRT7, SKAP2, SKIDA1, SKP1, SKP2, SLC13A3, SLC15A1, SLC15A4, SLC16A5, SLC1A6, SLC25A12, SLC25A13, SLC25A28, SLC25A5, SLC26A6, SLC27A6, SLC2A11, SLC30A2, SLC30A8, SLC32A1,
SLC38A8, SLC39A13, SLC3A2, SLC44A2, SLC45A4, SLC4A10, SLC4A8, SLC51A, SLC60A2, SLC67A1, SLC68A1, SLC6A4, SLC9A5, SLCO2B1, SMAD6, SMAD7, SMARCD1, SMC3, SMG1, SMIM29, SMIM43, SMIM8, SMNDC1, SMTN, SMYD2,
SMYD3, SNRNP200, SNTG1, SNX25, SNX31, SNX33, SNX8, SOAT1, SOAT2, SOST, SOWAHD, SPATA13, SPATA2, SPATA2L, SPATS2, SPEG, SPG7, SPMIP5, SPMIP6, SPRY1, SPRYD3, SPTAN1, SPX, SRC, SRCIN1,
SRGAP3, SRI, SRP68, SRPRB, SRRM2, SRRM3, ST6GAL1, ST6GAL2, ST8SIA5, STAP2, STARD3, STARD9, STAT2, STIL, STK10, STK17B, STK32C, STOML1, STRADA, STRIP2, SULF2, SULT4A1, SUMF2, SUPT5H, SWT1,
SYBU, SYN1, SYS1-DBNDD2, SYT5, SYT6, SYT9, SZRD1, TAF4, TARBP2, TASOR2, TATDN2, TBC1D14, TBC1D31, TBCB, TBR1, TBX20, TBXA2R, TBXT, TCF12, TCF19, TCF4, TCHP, TCIRG1, TCOF1, TDP1,
TDRD9, TEAD2, TECPR2, TEKT1, TELO2, TEN1, TENT4A, TEP1, TEPSIN, TERF2IP, TEX12, TEX2, TEX30, TFAP2C, TGFBRAP1, THAP3, THAP7, THBS2, THTPA, TIAM2, TIMP1, TINAGL1, TLE2, TLE3, TLK2,
TM2D2, TMBIM1, TMC7, TMCO6, TMEM132A, TMEM164, TMEM201, TMEM214, TMEM231, TMEM248, TMEM25, TMEM255B, TMEM256, TMEM256-PLSCR3, TMEM265, TMEM41B, TMEM43, TMEM62, TMEM64, TMEM97, TMPRSS6, TMPRSS9, TNFRSF11A, TNFSF11, TNIP1,
TNPO2, TNRC18, TOP1MT, TOX3, TP53TG5, TPM1, TPMT, TPRX1, TRAF3, TRAM1, TRAPPC10, TRAPPC12, TRAPPC14, TRAPPC5, TRDMT1, TREH, TREX2, TRIM29, TRIM36, TRIM4, TRIP13, TRMT1L, TRPC3, TRPC4, TRPC6,
TRPM2, TSC2, TSTD2, TTC3, TTC34, TTC7B, TTI2, TTLL13, TTLL9, TUBB2B, TXNDC11, TXNDC16, TXNDC5, TYW5, UBALD2, UBAP1L, UBAP2L, UBE2D3, UBE2E3, UBE2H, UBE2R2, UBE3A, UBN2, UCHL5, UGT8,
ULK1, UNC45A, UPF1, UQCC6, URI1, USP29, USP36, USP39, USP49, UVSSA, VASH2, VASP, VAT1L, VDAC1, VDAC3, VHL, VIPR1, VMA12, VMAC, VPS26C, VPS33A, VPS54, VSNL1, WDFY4, WDR43,
WDR59, WDR72, WDR87, WDR88, WIPI2, WNT10B, WNT16, WWP2, XKR7, XPA, XPNPEP1, XTBD1, ZBED6, ZBTB16, ZBTB20, ZBTB32, ZBTB44, ZBTB45, ZC3H11A, ZC3H12C, ZDHHC11, ZDHHC11B, ZDHHC16, ZDHHC17, ZDHHC4,
ZER1, ZFHX2, ZFHX4, ZHX1, ZNF10, ZNF114, ZNF197, ZNF213, ZNF248, ZNF273, ZNF280D, ZNF281, ZNF282, ZNF302, ZNF384, ZNF385C, ZNF418, ZNF420, ZNF507, ZNF567, ZNF574, ZNF583, ZNF592, ZNF660, ZNF677,
ZNF692, ZNF710, ZNF771, ZNF774, ZNF800, ZNF821, ZNF83, ZNF839, ZNF891, ZSCAN25, ZSWIM9, ZYX
